GO term: L-serine biosynthetic process
Species: Gallus gallus
Database: Gene Ontology annotations
Description: The chemical reactions and pathways resulting in the formation of L-serine.
Identifier: GO:0006564
Synonyms: L-serine anabolism; L-serine biosynthesis; L-serine formation; L-serine synthesis
Parent terms: is a L-serine metabolic process; is a serine family amino acid biosynthetic process; is a proteinogenic amino acid biosynthetic process
Aspect: biological process
Evidence codes: IBA biological aspect of ancestor; IEA electronic annotation

Genes annotated directly (3):
- PHGDH (phosphoglycerate dehydrogenase): involved in, IEA
- PSAT1 (phosphoserine aminotransferase 1): involved in, IEA; IBA
- PSPH (phosphoserine phosphatase): involved in, IEA
